Relations of Homo sapiens IVL in curated interaction databases, through Pathway Commons

IVL interacts with ACAD9 (IntAct/BioGRID) [PMID 28514442, 33961781]; ACD (IntAct/BioGRID) [PMID 21044950]; ACTA2 (BioGRID) [PMID 24981860]; AGPAT1 (BioGRID) [PMID 33961781]; ANKRD36B (BioGRID) [PMID 33961781]; ATP6AP2 (BioGRID) [PMID 33961781]; BLMH (BioGRID) [PMID 24981860]; BPHL (BioGRID) [PMID 33961781]; C18orf21 (BioGRID) [PMID 33961781]; C1orf35 (BioGRID) [PMID 33961781]; CALML5 (BioGRID) [PMID 24981860]; CASP14 (BioGRID) [PMID 24981860]; CCNYL1 (IntAct/BioGRID) [PMID 28514442, 33961781]; CCR1 (BioGRID) [PMID 33961781]; CDH1 (BioGRID) [PMID 25468996]; CDK15 (IntAct/BioGRID) [PMID 28514442, 33961781]; CERS3 (BioGRID) [PMID 33961781]; CHMP3 (BioGRID) [PMID 33961781]; CORO1C (BioGRID) [PMID 33961781]; CRK (IntAct/BioGRID) [PMID 35044719]; CSGALNACT1 (BioGRID) [PMID 33961781]; CSTA (BioGRID) [PMID 8999895]; CTSD (BioGRID) [PMID 24981860]; DDX19B (IntAct/BioGRID) [PMID 26186194, 28514442]; DHRS2 (IntAct/BioGRID) [PMID 30021884].
IVL interacts with DKK2 (BioGRID) [PMID 33961781]; DPPA4 (BioGRID) [PMID 33961781]; DSP (BioGRID) [PMID 8999895]; EEF1A2 (BioGRID) [PMID 33961781]; EIF2B5 (BioGRID) [PMID 33961781]; ELAC2 (BioGRID) [PMID 33961781]; ERCC3 (BioGRID) [PMID 33961781]; EVPL (HPRD) [PMID 8999895]; FANCD2 (BioGRID) [PMID 31180492]; FCF1 (IntAct/BioGRID) [PMID 28514442, 33961781]; FMNL2 (BioGRID) [PMID 33961781]; FNDC1 (BioGRID) [PMID 33961781]; FNDC5 (BioGRID) [PMID 33961781]; FRMD1 (IntAct/BioGRID) [PMID 28514442, 33961781]; FSTL1 (BioGRID) [PMID 33961781]; FTH1 (IntAct/BioGRID) [PMID 28514442, 33961781]; GABPA (BioGRID) [PMID 33961781]; GID8 (IntAct/BioGRID) [PMID 27173435]; GMCL1 (IntAct/BioGRID) [PMID 26186194, 28514442, 33961781]; GOT1 (BioGRID) [PMID 33961781]; GUCY1A1 (BioGRID) [PMID 33961781]; H4C1 (IntAct) [PMID 26763441]; H4C11 (IntAct) [PMID 26763441]; H4C12 (IntAct) [PMID 26763441]; H4C13 (IntAct) [PMID 26763441].
IVL interacts with H4C14 (IntAct) [PMID 26763441]; H4C15 (IntAct) [PMID 26763441]; H4C16 (IntAct) [PMID 26763441]; H4C2 (IntAct) [PMID 26763441]; H4C3 (IntAct) [PMID 26763441]; H4C4 (IntAct) [PMID 26763441]; H4C5 (IntAct) [PMID 26763441]; H4C6 (IntAct) [PMID 26763441]; H4C8 (IntAct) [PMID 26763441]; H4C9 (IntAct) [PMID 26763441]; HCN1 (BioGRID) [PMID 33961781]; HDAC9 (BioGRID) [PMID 33961781]; HNRNPA1 (BioGRID) [PMID 25324306]; HSF2 (BioGRID) [PMID 33961781]; HSPA8 (BioGRID) [PMID 32687490]; ITGA9 (IntAct/BioGRID) [PMID 28514442, 33961781]; JADE1 (IntAct/BioGRID) [PMID 24981860]; KAT7 (BioGRID) [PMID 24981860]; KIR3DS1 (IntAct/BioGRID) [PMID 26186194, 28514442, 33961781]; KLHL11 (BioGRID) [PMID 33961781]; KRT1 (BioGRID) [PMID 8999895]; L2HGDH (IntAct/BioGRID) [PMID 26186194, 28514442, 33961781]; LACC1 (IntAct) [PMID 27478939]; LGALS7 (BioGRID) [PMID 24981860]; LGALS7B (BioGRID) [PMID 24981860].
IVL interacts with LIAS (BioGRID) [PMID 33961781]; LORICRIN (BioGRID) [PMID 8999895]; LOXL2 (BioGRID) [PMID 31409639]; LRRC10 (BioGRID) [PMID 33961781]; LY86 (BioGRID) [PMID 33961781]; MBD4 (BioGRID) [PMID 33961781]; MBNL1 (BioGRID) [PMID 33961781]; MPI (BioGRID) [PMID 26186194, 33961781]; NHLRC2 (BioGRID) [PMID 31594818]; NPPA (IntAct/BioGRID) [PMID 28514442, 33961781]; NRSN1 (BioGRID) [PMID 33961781]; NT5C1A (BioGRID) [PMID 33961781]; NUDT3 (BioGRID) [PMID 33961781]; OR13C3 (BioGRID) [PMID 33961781]; OR2A4 (BioGRID) [PMID 33961781]; P2RX6 (BioGRID) [PMID 33961781]; PCP4 (BioGRID) [PMID 33961781]; PDE4DIP (IntAct/BioGRID) [PMID 28514442, 33961781]; PHF11 (BioGRID) [PMID 33961781]; PHF8 (BioGRID) [PMID 33961781]; PI4KA (IntAct/BioGRID) [PMID 28514442]; PI4KAP1 (BioGRID) [PMID 33961781]; PIGT (BioGRID) [PMID 33961781]; PINK1 (BioGRID) [PMID 33961781]; PKP1 (BioGRID) [PMID 24981860].
IVL interacts with POF1B (BioGRID) [PMID 24981860]; POT1 (IntAct/BioGRID) [PMID 21044950]; POU3F3 (BioGRID) [PMID 33961781]; PPP2R2B (BioGRID) [PMID 33961781]; PRMT5 (IntAct) [PMID 26763441]; PRXL2A (BioGRID) [PMID 33961781]; PTDSS1 (BioGRID) [PMID 33961781]; RANBP3 (BioGRID) [PMID 24981860]; RBM24 (IntAct/BioGRID) [PMID 26186194, 28514442, 33961781]; RHBDD1 (BioGRID) [PMID 33961781]; RIPPLY3 (BioGRID) [PMID 33961781]; RNF115 (BioGRID) [PMID 33961781]; RNF25 (IntAct/BioGRID) [PMID 28514442, 33961781]; RPS2P32 (BioGRID) [PMID 33961781]; SARAF (BioGRID) [PMID 33961781]; SERPINB3 (BioGRID) [PMID 24981860]; SERPINB5 (BioGRID) [PMID 24981860]; SFN (BioGRID) [PMID 24981860]; SH2D3A (BioGRID) [PMID 33961781]; SINHCAF (IntAct/BioGRID) [PMID 28514442, 33961781]; SLC25A6 (BioGRID) [PMID 33961781]; SLC35F2 (BioGRID) [PMID 33961781]; SLC37A4 (BioGRID) [PMID 33961781]; SPRR3 (HPRD) [PMID 11443109]; SRRT (BioGRID) [PMID 33961781].
IVL interacts with SSBP2 (BioGRID) [PMID 33961781]; SSUH2 (BioGRID) [PMID 33961781]; ST6GALNAC6 (BioGRID) [PMID 33961781]; ST7 (BioGRID) [PMID 33961781]; STK11 (BioGRID) [PMID 33961781]; STX17 (BioGRID) [PMID 33961781]; SUSD3 (IntAct/BioGRID) [PMID 26186194, 28514442, 33961781]; TANK (IntAct/BioGRID) [PMID 30561431]; TBC1D22B (IntAct/BioGRID) [PMID 28514442, 33961781]; TEFM (BioGRID) [PMID 33961781]; TSPAN6 (BioGRID) [PMID 33961781]; UCHL5 (BioGRID) [PMID 21800051]; UGT1A10 (IntAct/BioGRID) [PMID 26186194, 28514442, 33961781]; UPK1A (BioGRID) [PMID 33961781]; WDR77 (IntAct) [PMID 26763441]; WWOX (BioGRID) [PMID 24550385]; ZC3HC1 (BioGRID) [PMID 33961781]; ZDHHC19 (BioGRID) [PMID 33961781]; ZDHHC6 (BioGRID) [PMID 33961781]; ZFPL1 (BioGRID) [PMID 33961781]; ZIC1 (IntAct/BioGRID) [PMID 28514442, 33961781]; ZNF550 (BioGRID) [PMID 33961781]; ZSCAN12 (IntAct/BioGRID) [PMID 28514442, 33961781]; ZSCAN20 (IntAct/BioGRID) [PMID 26186194, 28514442, 33961781].